Organism: Mus musculus (genes given as human orthologs)
Source: Harmonizome dataset MPO Gene-Phenotype Associations
Set type: phenotype
Association: gene-phenotype associations from phenotyping studies of knockout mice
Measurement: association by various assays depending on phenotype

Genes (11):
DLG1, PDGFRA, NFIA, FSTL1, TSHZ3, LZTS2, BMP4, RET, SOX9, AGTR2, PAX2

Gene list: dilated ureter
abnormal distention of the ureter due to accumulation of fluid (Mammalian Phenotype Ontology, MP_0003586)
Link: http://www.informatics.jax.org/searches/Phat.cgi?id=MP:0003586
